Organism: Homo sapiens
Source: miEAA, miRTarBase mature

microRNAs (23):
hsa-miR-1285-3p, hsa-miR-193b-3p, hsa-miR-196a-3p, hsa-miR-3187-5p, hsa-miR-365a-3p, hsa-miR-424-3p, hsa-miR-4252, hsa-miR-4709-5p, hsa-miR-4793-3p, hsa-miR-508-5p, hsa-miR-5189-5p, hsa-miR-548c-3p, hsa-miR-5589-5p, hsa-miR-612, hsa-miR-6512-3p, hsa-miR-661, hsa-miR-6720-5p, hsa-miR-6776-5p, hsa-miR-6849-3p, hsa-miR-6860, hsa-miR-766-3p, hsa-miR-7703, hsa-miR-939-3p

microRNA set: TRIM16L
